# FORMOTEROL

Organism: Homo sapiens
Source: Probes & Drugs

Targets (12):
- ADRB1 (adrenoceptor beta 1): agonist; biochemical pActivity 6.5; cellular pActivity 7.07
- ADRB2 (adrenoceptor beta 2): agonist; biochemical pActivity 8.94; cellular pActivity 8.59; drug target
- ADRB3 (adrenoceptor beta 3): agonist; biochemical pActivity 5.09; cellular pActivity 7.6
- CYP1A2 (cytochrome P450 family 1 subfamily A member 2): biochemical pActivity 4.5
- CYP2C19 (cytochrome P450 family 2 subfamily C member 19): biochemical pActivity 5.2
- CYP2D6 (cytochrome P450 family 2 subfamily D member 6 (gene/pseudogene)): biochemical pActivity 5.7
- CYP3A4 (cytochrome P450 family 3 subfamily A member 4): biochemical pActivity 4.9
- DRD2 (dopamine receptor D2): cellular pActivity 4.89
- DRD3 (dopamine receptor D3): cellular pActivity 5.79
- LEF: biochemical pActivity 4.5
- MAPK1 (mitogen-activated protein kinase 1): biochemical pActivity 8.7
- TSHR (thyroid stimulating hormone receptor): biochemical pActivity 8.89
